sensory perception of smell
Bos taurus, Gene Ontology annotations

The series of events required for an organism to receive an olfactory stimulus, convert it to a molecular signal, and recognize and characterize the signal. Olfaction involves the detection of chemical composition of an organism's ambient medium by chemoreceptors. This is a neurological process.

Identifier: GO:0007608
Synonyms: olfaction; scent perception; sense of smell; smell perception
Parent terms: is a sensory perception of chemical stimulus
Child terms with annotated genes: detection of chemical stimulus involved in sensory perception of smell (929)
Aspect: biological process
Further genes annotated only to more specific terms: 787
Evidence codes: IBA biological aspect of ancestor; IEA electronic annotation; ISS sequence or structural similarity

Genes annotated directly (3):
- CNGA2 (cyclic nucleotide gated channel subunit alpha 2): involved in, ISS
- CNGB1 (cyclic nucleotide gated channel subunit beta 1): acts upstream of or within, ISS
- SLC24A4 (solute carrier family 24 member 4): involved in, IBA; IEA

Genes annotated directly: involved in, IBA (139):
A0A3Q1MC31 A0A3Q1MDN7 A0A3Q1N6T6 E1BL28 G3N012 G5E6E0 G5E6G0 OR10V1 OR10W4 OR11L1 OR13A1 OR13L12 OR14J1 OR14J12 OR14P2 OR4C146 OR4C160 OR4C174 OR4C175 OR5A1 OR5AE3 OR5AE4 OR5AK30 OR5AK31 OR5AK6
OR5AS1 OR5AU1 OR5AZ2 OR5B12 OR5B12C OR5B141 OR5B143 OR5B146 OR5B24 OR5C1 OR5D18K OR5D65 OR5E1 OR5F2 OR5F2B OR5F2C OR5H28 OR5H36 OR5I1 OR5K1 OR5K19 OR5K20 OR5K21 OR5K22 OR5K8
OR5L1C OR5L20 OR5M10C OR5M5 OR5P1 OR5P1C OR5P1D OR5P1G OR5P4 OR5P76B OR5P86 OR5T1B OR5T2 OR5W1 OR5W2 OR5W26 OR5W27 OR5W2B OR5W2C OR5W2D OR5W39 OR6B17 OR6B18 OR6B2 OR6B3
OR6P1 OR6Q1 OR8A1 OR8A1C OR8A1E OR8A1F OR8AR1 OR8B1 OR8B12 OR8B1AU OR8B1Q OR8B1S OR8B1U OR8B3 OR8B4 OR8B60 OR8B69 OR8B8 OR8B9 OR8B9C OR8C26 OR8C26B OR8C7 OR8D2 OR8D4
OR8D6 OR8G3 OR8G3M OR8G47 OR8H13 OR8I2 OR8J15 OR8J16 OR8J17 OR8J19 OR8J2E OR8J3 OR8J3F OR8K1 OR8K1B OR8K3B OR8K5 OR8K60 OR8K63 OR8K64 OR8S10 OR8S15 OR8S2 OR8S25 OR8S26
OR8U9 OR9E2 OR9I17 OR9I2 OR9K1B OR9K2H OR9K2I OR9Q6 OR9S15 OR9S3 OR9S33 OR9S36 OR9S40 OR9S41

Genes annotated directly: involved in, IEA (4):
UBR3, OR10J5, RIC8B, E1BI89
